Organism: Mus musculus
Source: Gene Ontology annotations
Aspect: biological process
Evidence codes: IBA biological aspect of ancestor; IEA electronic annotation; IGI genetic interaction; ISO sequence orthology

Genes annotated directly (8):
- Cd177 (CD177 antigen): involved in, ISO
- Jaml (junction adhesion molecule like): involved in, IBA; ISO
- Lypd10 (Ly6/PLAUR domain containing 10): involved in, ISO
- Lypd11 (Ly6/PLAUR domain containing 11): involved in, ISO
- Pecam1 (platelet/endothelial cell adhesion molecule 1): involved in, IEA; ISO
- Prtn3 (proteinase 3): involved in, IBA; ISO
- Trem1 (triggering receptor expressed on myeloid cells 1): acts upstream of or within, IGI with Trem3 (results in movement of neutrophil) PMID:23241959
- Trem3 (triggering receptor expressed on myeloid cells 3): acts upstream of or within, IGI with Trem1 PMID:23241959

GO term: neutrophil extravasation
The migration of a neutrophil from the blood vessels into the surrounding tissue.
Identifier: GO:0072672
Parent terms: is a cellular extravasation; is a neutrophil migration
